Organism: Homo sapiens
Source: TransmiR v3, literature

Repressed microRNAs (1):
- hsa-mir-31: PMID 26734997

Transcription factor: ZBTB4 (zinc finger and BTB domain containing 4)
